# Depressive Disorder

Organism: Homo sapiens
Source: Comparative Toxicogenomics Database

Marker or mechanism genes (43):
- ACSL4 (acyl-CoA synthetase long chain family member 4): PMID 15108178
- ADORA2A (adenosine A2a receptor): PMID 26860412
- ALB (albumin): PMID 9029664
- BDNF (brain derived neurotrophic factor): PMID 16330021, 21945287
- CADM1 (cell adhesion molecule 1): PMID 22113448
- CNR2 (cannabinoid receptor 2): PMID 18286196
- CPT1B (carnitine palmitoyltransferase 1B): PMID 19058337
- CRH (corticotropin releasing hormone): PMID 12438692, 18698320
- CSF3 (colony stimulating factor 3): PMID 9018096
- DISC1 (DISC1 scaffold protein): PMID 29643356
- DIXDC1 (DIX domain containing 1): PMID 27752079
- DRD5 (dopamine receptor D5): PMID 14708030
- FGF2 (fibroblast growth factor 2): PMID 16861106
- FGFR1 (fibroblast growth factor receptor 1): PMID 16861106
- FTH1 (ferritin heavy chain 1): PMID 17063146
- FTL (ferritin light chain): PMID 17063146
- GHRL (ghrelin and obestatin prepropeptide): PMID 19272368
- GLO1 (glyoxalase I): PMID 22113448
- GNB1 (G protein subunit beta 1): PMID 22113448
- GSK3A (glycogen synthase kinase 3 alpha): PMID 20357757
- GSK3B (glycogen synthase kinase 3 beta): PMID 20357757, 20534517
- HTR7 (5-hydroxytryptamine receptor 7): PMID 21859099
- IFNA2 (interferon alpha 2): PMID 12297606, 17292481, 17451562, 19691667
- IL6 (interleukin 6): PMID 18458677
- KCNK2 (potassium two pore domain channel subfamily K member 2): PMID 21871532
- MIF (macrophage migration inhibitory factor): PMID 20177408
- MTHFR (methylenetetrahydrofolate reductase): PMID 17074966
- NOS1 (nitric oxide synthase 1): PMID 17854383
- NPY (neuropeptide Y): PMID 17572454, 9729278
- NPY1R (neuropeptide Y receptor Y1): PMID 9729278
- NR3C1 (nuclear receptor subfamily 3 group C member 1): PMID 14708030
- POMC (proopiomelanocortin): PMID 18201294
- PON1 (paraoxonase 1): PMID 19272368
- PTGS2 (prostaglandin-endoperoxide synthase 2): PMID 19356723
- RELN (reelin): PMID 14708030
- S100A10 (S100 calcium binding protein A10): PMID 21682946
- SELP (selectin P): PMID 25451969
- SLC6A4 (solute carrier family 6 member 4): PMID 12898347, 18458677, 18686203, 21843009
- SNAP25 (synaptosome associated protein 25): PMID 14708030
- SOD1 (superoxide dismutase 1): PMID 19605942
- SPMD1: PMID 28000031
- TG (thyroglobulin): PMID 30373627
- TPH2 (tryptophan hydroxylase 2): PMID 17950541

Therapeutic target genes (3):
- BDNF (brain derived neurotrophic factor): PMID 16330021, 21945287
- INS1: PMID 34352274
- NPY (neuropeptide Y): PMID 17572454, 9729278

Identifier: MESH:D003866
